Compounds and their targets, DrugCentral
Organism: Streptomyces caespitosus

doxorubicin: Type-2 restriction enzyme ScaI (scaIR; pIC50 4.6; unclassified)
